# TG(20:3n6/22:4(7Z,10Z,13Z,16Z)/22:2(13Z,16Z))

Organism: Homo sapiens
Source: Harmonizome dataset HMDB Metabolites of Enzymes
Set type: metabolite
Association: protein-metabolite associations by manual literature curation
Measurement: association by literature curation

Genes (34):
APOE, PNPLA4, APOA4, PNLIP, PNLIPRP2, APOA1, LIPE, LIPG, APOC3, P4HB, LIPA, CD36, MOGAT2, CETP, DGAT2, PLB1, CES1, APOB, CPT1A, SLC27A1, CPT2, MOGAT1, MGLL, CPT1B, MTTP,
PNPLA3, DGAT1, PNLIPRP1, APOA5, LIPF, CEL, MOGAT3, LPL, LIPC

Link: http://www.hmdb.ca/metabolites/HMDB53907
